Organism: Homo sapiens
Source: TransmiR v3, ChIP-seq

Level 1: binding at a predicted promoter (445):
hsa-mir-101-1 hsa-mir-10392 hsa-mir-10393 hsa-mir-10394 hsa-mir-10395 hsa-mir-10396a hsa-mir-10396b hsa-mir-10397 hsa-mir-10398 hsa-mir-10399 hsa-mir-10400 hsa-mir-10401 hsa-mir-10523 hsa-mir-10525 hsa-mir-10526 hsa-mir-107 hsa-mir-11401 hsa-mir-1179 hsa-mir-1182 hsa-mir-1183 hsa-mir-1184-1 hsa-mir-1199 hsa-mir-1204 hsa-mir-1205 hsa-mir-1206
hsa-mir-1207 hsa-mir-12115 hsa-mir-12118 hsa-mir-12119 hsa-mir-12120 hsa-mir-12121 hsa-mir-12122 hsa-mir-12124 hsa-mir-12126 hsa-mir-12127 hsa-mir-12128 hsa-mir-12130 hsa-mir-12132 hsa-mir-12133 hsa-mir-12135 hsa-mir-12136 hsa-mir-1225 hsa-mir-1228 hsa-mir-122b hsa-mir-1233-2 hsa-mir-1234 hsa-mir-1237 hsa-mir-1250 hsa-mir-1253 hsa-mir-1256
hsa-mir-1258 hsa-mir-125b-1 hsa-mir-126 hsa-mir-1260b hsa-mir-1268a hsa-mir-1271 hsa-mir-128-2 hsa-mir-1283-1 hsa-mir-1284 hsa-mir-1285-2 hsa-mir-1286 hsa-mir-129-2 hsa-mir-1301 hsa-mir-1302-10 hsa-mir-1302-2 hsa-mir-1302-3 hsa-mir-1302-5 hsa-mir-1302-7 hsa-mir-1302-9 hsa-mir-1305 hsa-mir-130a hsa-mir-1323 hsa-mir-139 hsa-mir-146b hsa-mir-1470
hsa-mir-1471 hsa-mir-153-2 hsa-mir-1538 hsa-mir-181c hsa-mir-181d hsa-mir-1843 hsa-mir-193b hsa-mir-195 hsa-mir-196a-2 hsa-mir-197 hsa-mir-1976 hsa-mir-198 hsa-mir-202 hsa-mir-203b hsa-mir-211 hsa-mir-219a-1 hsa-mir-23a hsa-mir-23b hsa-mir-24-1 hsa-mir-24-2 hsa-mir-2681 hsa-mir-26a-1 hsa-mir-27a hsa-mir-27b hsa-mir-2861
hsa-mir-29b-2 hsa-mir-29c hsa-mir-302a hsa-mir-302b hsa-mir-302c hsa-mir-302d hsa-mir-31 hsa-mir-3124 hsa-mir-3125 hsa-mir-3139 hsa-mir-3143 hsa-mir-3145 hsa-mir-3147 hsa-mir-3148 hsa-mir-3150b hsa-mir-3155a hsa-mir-3159 hsa-mir-3161 hsa-mir-3174 hsa-mir-3178 hsa-mir-3180-1 hsa-mir-3180-2 hsa-mir-3180-3 hsa-mir-3180-4 hsa-mir-3180-5
hsa-mir-3183 hsa-mir-3184 hsa-mir-3185 hsa-mir-3188 hsa-mir-3190 hsa-mir-3194 hsa-mir-3196 hsa-mir-3198-1 hsa-mir-3200 hsa-mir-3202-2 hsa-mir-320b-1 hsa-mir-330 hsa-mir-335 hsa-mir-338 hsa-mir-33b hsa-mir-342 hsa-mir-3529 hsa-mir-3605 hsa-mir-3619 hsa-mir-3622a hsa-mir-3622b hsa-mir-3648-1 hsa-mir-3648-2 hsa-mir-3649 hsa-mir-3650
hsa-mir-365a hsa-mir-3660 hsa-mir-3661 hsa-mir-3665 hsa-mir-3666 hsa-mir-367 hsa-mir-3671 hsa-mir-3675 hsa-mir-3678 hsa-mir-3680-2 hsa-mir-3681 hsa-mir-3682 hsa-mir-3688-2 hsa-mir-371b hsa-mir-378h hsa-mir-3908 hsa-mir-3913-1 hsa-mir-3913-2 hsa-mir-3919 hsa-mir-3923 hsa-mir-3925 hsa-mir-3926-2 hsa-mir-3927 hsa-mir-3928 hsa-mir-3929
hsa-mir-3960 hsa-mir-4254 hsa-mir-4256 hsa-mir-4259 hsa-mir-4260 hsa-mir-4276 hsa-mir-4278 hsa-mir-4284 hsa-mir-4293 hsa-mir-4296 hsa-mir-4298 hsa-mir-4304 hsa-mir-4310 hsa-mir-4313 hsa-mir-4317 hsa-mir-4323 hsa-mir-4324 hsa-mir-4329 hsa-mir-4418 hsa-mir-4420 hsa-mir-4424 hsa-mir-4425 hsa-mir-4429 hsa-mir-4437 hsa-mir-4442
hsa-mir-4455 hsa-mir-4462 hsa-mir-4465 hsa-mir-4471 hsa-mir-4472-2 hsa-mir-4476 hsa-mir-4477a hsa-mir-4480 hsa-mir-4486 hsa-mir-4489 hsa-mir-4493 hsa-mir-4496 hsa-mir-4497 hsa-mir-4499 hsa-mir-4503 hsa-mir-4505 hsa-mir-4507 hsa-mir-4508 hsa-mir-4513 hsa-mir-4514 hsa-mir-4516 hsa-mir-4520-2 hsa-mir-4521 hsa-mir-4522 hsa-mir-4526
hsa-mir-4530 hsa-mir-4537 hsa-mir-4538 hsa-mir-4539 hsa-mir-4540 hsa-mir-4632 hsa-mir-4637 hsa-mir-4638 hsa-mir-4640 hsa-mir-4645 hsa-mir-4647 hsa-mir-4654 hsa-mir-4659b hsa-mir-4660 hsa-mir-4665 hsa-mir-4669 hsa-mir-4671 hsa-mir-4674 hsa-mir-4678 hsa-mir-4683 hsa-mir-4687 hsa-mir-4692 hsa-mir-4696 hsa-mir-4697 hsa-mir-4705
hsa-mir-4708 hsa-mir-4710 hsa-mir-4712 hsa-mir-4716 hsa-mir-4722 hsa-mir-4726 hsa-mir-4734 hsa-mir-4736 hsa-mir-4737 hsa-mir-4746 hsa-mir-4747 hsa-mir-4754 hsa-mir-4756 hsa-mir-4757 hsa-mir-4758 hsa-mir-4762 hsa-mir-4784 hsa-mir-4785 hsa-mir-4790 hsa-mir-4793 hsa-mir-4795 hsa-mir-4802 hsa-mir-486-1 hsa-mir-489 hsa-mir-492
hsa-mir-497 hsa-mir-498 hsa-mir-499b hsa-mir-5002 hsa-mir-5004 hsa-mir-505 hsa-mir-5087 hsa-mir-5093 hsa-mir-5100 hsa-mir-512-1 hsa-mir-512-2 hsa-mir-515-1 hsa-mir-515-2 hsa-mir-5188 hsa-mir-5190 hsa-mir-5191 hsa-mir-5192 hsa-mir-5194 hsa-mir-519c hsa-mir-519e hsa-mir-520a hsa-mir-520e hsa-mir-520f hsa-mir-526b hsa-mir-548au
hsa-mir-548f-3 hsa-mir-548h-2 hsa-mir-548o hsa-mir-548v hsa-mir-548z hsa-mir-549a hsa-mir-551a hsa-mir-556 hsa-mir-5580 hsa-mir-5589 hsa-mir-563 hsa-mir-564 hsa-mir-568 hsa-mir-5680 hsa-mir-5683 hsa-mir-5684 hsa-mir-5692c-2 hsa-mir-5693 hsa-mir-5696 hsa-mir-5698 hsa-mir-570 hsa-mir-5700 hsa-mir-5703 hsa-mir-5704 hsa-mir-5705
hsa-mir-5707 hsa-mir-5708 hsa-mir-574 hsa-mir-5787 hsa-mir-579 hsa-mir-584 hsa-mir-587 hsa-mir-595 hsa-mir-601 hsa-mir-603 hsa-mir-604 hsa-mir-606 hsa-mir-6072 hsa-mir-6073 hsa-mir-6076 hsa-mir-6077 hsa-mir-6081 hsa-mir-6083 hsa-mir-6089-1 hsa-mir-6090 hsa-mir-6129 hsa-mir-6131 hsa-mir-6132 hsa-mir-6134 hsa-mir-617
hsa-mir-618 hsa-mir-619 hsa-mir-626 hsa-mir-631 hsa-mir-634 hsa-mir-639 hsa-mir-642a hsa-mir-642b hsa-mir-645 hsa-mir-649 hsa-mir-6504 hsa-mir-651 hsa-mir-6510 hsa-mir-6511a-2 hsa-mir-6529 hsa-mir-653 hsa-mir-657 hsa-mir-661 hsa-mir-663a hsa-mir-670 hsa-mir-6715a hsa-mir-6715b hsa-mir-6716 hsa-mir-6724-1 hsa-mir-6724-2
hsa-mir-6724-3 hsa-mir-6724-4 hsa-mir-6730 hsa-mir-6740 hsa-mir-6744 hsa-mir-6745 hsa-mir-6753 hsa-mir-6763 hsa-mir-6770-2 hsa-mir-6772 hsa-mir-6773 hsa-mir-6777 hsa-mir-6779 hsa-mir-6782 hsa-mir-6784 hsa-mir-6787 hsa-mir-6788 hsa-mir-6794 hsa-mir-6795 hsa-mir-6796 hsa-mir-6800 hsa-mir-6845 hsa-mir-6859-2 hsa-mir-6860 hsa-mir-6863
hsa-mir-6867 hsa-mir-6871 hsa-mir-6880 hsa-mir-7-2 hsa-mir-7-3 hsa-mir-7107 hsa-mir-7112 hsa-mir-7150 hsa-mir-7151 hsa-mir-7155 hsa-mir-7157 hsa-mir-7159 hsa-mir-7161 hsa-mir-7704 hsa-mir-7844 hsa-mir-7845 hsa-mir-7846 hsa-mir-7854 hsa-mir-7973-1 hsa-mir-7973-2 hsa-mir-802 hsa-mir-8057 hsa-mir-8059 hsa-mir-8071-1 hsa-mir-8071-2
hsa-mir-8075 hsa-mir-8076 hsa-mir-8084 hsa-mir-8085 hsa-mir-8087 hsa-mir-8089 hsa-mir-8485 hsa-mir-873 hsa-mir-874 hsa-mir-876 hsa-mir-885 hsa-mir-9-1 hsa-mir-9-2 hsa-mir-938 hsa-mir-9718 hsa-mir-9851 hsa-mir-9898 hsa-mir-9900 hsa-mir-9903 hsa-mir-9986

Level 2: binding at a promoter supported by high-throughput data (690):
hsa-let-7a-1, hsa-let-7a-2, hsa-let-7a-3, hsa-let-7b, hsa-let-7c, hsa-let-7d, hsa-let-7e, hsa-let-7f-1, hsa-let-7f-2, hsa-let-7g, hsa-let-7i, hsa-mir-100, hsa-mir-101-2, hsa-mir-103a-1, hsa-mir-103a-2, hsa-mir-106b, hsa-mir-1178, hsa-mir-1180, hsa-mir-1181, hsa-mir-1200, hsa-mir-1203, hsa-mir-122, hsa-mir-1226, hsa-mir-1227, hsa-mir-1229,
hsa-mir-1231, hsa-mir-1236, hsa-mir-1238, hsa-mir-1243, hsa-mir-1244-1, hsa-mir-1248, hsa-mir-1249, hsa-mir-1252, hsa-mir-1254-1, hsa-mir-1255a, hsa-mir-1255b-2, hsa-mir-125a, hsa-mir-125b-2, hsa-mir-1266, hsa-mir-1270, hsa-mir-1273d, hsa-mir-1276, hsa-mir-1277, hsa-mir-1278, hsa-mir-128-1, hsa-mir-1281, hsa-mir-1285-1, hsa-mir-1287, hsa-mir-1288, hsa-mir-1289-1,
hsa-mir-1290, hsa-mir-1291, hsa-mir-1292, hsa-mir-1293, hsa-mir-1294, hsa-mir-1295b, hsa-mir-1296, hsa-mir-1302-11, hsa-mir-1302-4, hsa-mir-1303, hsa-mir-1304, hsa-mir-1306, hsa-mir-1307, hsa-mir-130b, hsa-mir-1322, hsa-mir-1343, hsa-mir-135b, hsa-mir-138-2, hsa-mir-141, hsa-mir-1469, hsa-mir-146a, hsa-mir-148a, hsa-mir-148b, hsa-mir-149, hsa-mir-1537,
hsa-mir-1539, hsa-mir-15a, hsa-mir-15b, hsa-mir-16-1, hsa-mir-16-2, hsa-mir-17, hsa-mir-181a-2, hsa-mir-181b-2, hsa-mir-1825, hsa-mir-185, hsa-mir-186, hsa-mir-188, hsa-mir-18a, hsa-mir-1908, hsa-mir-1909, hsa-mir-191, hsa-mir-1913, hsa-mir-1914, hsa-mir-1915, hsa-mir-192, hsa-mir-194-2, hsa-mir-196a-1, hsa-mir-19a, hsa-mir-19b-1, hsa-mir-200a,
hsa-mir-200b, hsa-mir-200c, hsa-mir-203a, hsa-mir-208b, hsa-mir-20a, hsa-mir-21, hsa-mir-210, hsa-mir-2110, hsa-mir-2116, hsa-mir-218-1, hsa-mir-22, hsa-mir-221, hsa-mir-222, hsa-mir-2276, hsa-mir-2277, hsa-mir-2278, hsa-mir-2355, hsa-mir-2467, hsa-mir-25, hsa-mir-26a-2, hsa-mir-26b, hsa-mir-28, hsa-mir-2909, hsa-mir-296, hsa-mir-298,
hsa-mir-301a, hsa-mir-301b, hsa-mir-3064, hsa-mir-30a, hsa-mir-30b, hsa-mir-30c-1, hsa-mir-30c-2, hsa-mir-30d, hsa-mir-30e, hsa-mir-3115, hsa-mir-3116-1, hsa-mir-3121, hsa-mir-3122, hsa-mir-3127, hsa-mir-3128, hsa-mir-3129, hsa-mir-3130-2, hsa-mir-3132, hsa-mir-3133, hsa-mir-3134, hsa-mir-3136, hsa-mir-3137, hsa-mir-3138, hsa-mir-3140, hsa-mir-3142,
hsa-mir-3146, hsa-mir-3150a, hsa-mir-3151, hsa-mir-3153, hsa-mir-3157, hsa-mir-3158-1, hsa-mir-3160-1, hsa-mir-3162, hsa-mir-3163, hsa-mir-3164, hsa-mir-3165, hsa-mir-3173, hsa-mir-3175, hsa-mir-3176, hsa-mir-3177, hsa-mir-3179-1, hsa-mir-3179-4, hsa-mir-3181, hsa-mir-3189, hsa-mir-3192, hsa-mir-3193, hsa-mir-3197, hsa-mir-3198-2, hsa-mir-3199-2, hsa-mir-32,
hsa-mir-320a, hsa-mir-320b-2, hsa-mir-320e, hsa-mir-324, hsa-mir-339, hsa-mir-33a, hsa-mir-340, hsa-mir-345, hsa-mir-34a, hsa-mir-3607, hsa-mir-361, hsa-mir-3610, hsa-mir-3611, hsa-mir-3613, hsa-mir-3614, hsa-mir-3615, hsa-mir-3618, hsa-mir-362, hsa-mir-3620, hsa-mir-3646, hsa-mir-3651, hsa-mir-3652, hsa-mir-3653, hsa-mir-3654, hsa-mir-3655,
hsa-mir-3656, hsa-mir-3657, hsa-mir-3658, hsa-mir-3659, hsa-mir-3662, hsa-mir-3664, hsa-mir-3667, hsa-mir-3677, hsa-mir-3679, hsa-mir-3680-1, hsa-mir-3684, hsa-mir-3691, hsa-mir-3692, hsa-mir-375, hsa-mir-378d-2, hsa-mir-378j, hsa-mir-3909, hsa-mir-3910-2, hsa-mir-3912, hsa-mir-3916, hsa-mir-3917, hsa-mir-3922, hsa-mir-3939, hsa-mir-3940, hsa-mir-3941,
hsa-mir-3944, hsa-mir-3978, hsa-mir-423, hsa-mir-424, hsa-mir-425, hsa-mir-4258, hsa-mir-4263, hsa-mir-429, hsa-mir-4295, hsa-mir-4306, hsa-mir-4307, hsa-mir-4312, hsa-mir-4315-1, hsa-mir-4315-2, hsa-mir-4320, hsa-mir-4326, hsa-mir-4423, hsa-mir-4427, hsa-mir-4434, hsa-mir-4435-1, hsa-mir-4435-2, hsa-mir-4436b-1, hsa-mir-4438, hsa-mir-4440, hsa-mir-4441,
hsa-mir-4444-1, hsa-mir-4448, hsa-mir-4449, hsa-mir-4451, hsa-mir-4452, hsa-mir-4453, hsa-mir-4457, hsa-mir-4458, hsa-mir-4459, hsa-mir-4467, hsa-mir-4470, hsa-mir-4473, hsa-mir-4474, hsa-mir-4479, hsa-mir-4482, hsa-mir-4485, hsa-mir-4498, hsa-mir-449a, hsa-mir-449b, hsa-mir-449c, hsa-mir-4504, hsa-mir-4506, hsa-mir-450a-1, hsa-mir-450a-2, hsa-mir-450b,
hsa-mir-4511, hsa-mir-4512, hsa-mir-4515, hsa-mir-4517, hsa-mir-4518, hsa-mir-4519, hsa-mir-4523, hsa-mir-4524a, hsa-mir-4525, hsa-mir-4529, hsa-mir-454, hsa-mir-4633, hsa-mir-4639, hsa-mir-4641, hsa-mir-4642, hsa-mir-4644, hsa-mir-4646, hsa-mir-4648, hsa-mir-4651, hsa-mir-4653, hsa-mir-4655, hsa-mir-4657, hsa-mir-4658, hsa-mir-4659a, hsa-mir-4663,
hsa-mir-4666a, hsa-mir-4667, hsa-mir-4668, hsa-mir-4672, hsa-mir-4673, hsa-mir-4676, hsa-mir-4677, hsa-mir-4680, hsa-mir-4681, hsa-mir-4685, hsa-mir-4688, hsa-mir-4690, hsa-mir-4691, hsa-mir-4695, hsa-mir-4699, hsa-mir-4701, hsa-mir-4706, hsa-mir-4707, hsa-mir-4709, hsa-mir-4714, hsa-mir-4720, hsa-mir-4721, hsa-mir-4723, hsa-mir-4724, hsa-mir-4727,
hsa-mir-4728, hsa-mir-4729, hsa-mir-4730, hsa-mir-4731, hsa-mir-4733, hsa-mir-4735, hsa-mir-4738, hsa-mir-4742, hsa-mir-4743, hsa-mir-4744, hsa-mir-4745, hsa-mir-4748, hsa-mir-4749, hsa-mir-4750, hsa-mir-4751, hsa-mir-4753, hsa-mir-4755, hsa-mir-4761, hsa-mir-4763, hsa-mir-4764, hsa-mir-4765, hsa-mir-4766, hsa-mir-4768, hsa-mir-4769, hsa-mir-4771-2,
hsa-mir-4774, hsa-mir-4775, hsa-mir-4777, hsa-mir-4779, hsa-mir-4781, hsa-mir-4782, hsa-mir-4786, hsa-mir-4789, hsa-mir-4796, hsa-mir-4797, hsa-mir-4800, hsa-mir-4804, hsa-mir-484, hsa-mir-491, hsa-mir-4999, hsa-mir-499a, hsa-mir-5000, hsa-mir-5001, hsa-mir-5009, hsa-mir-500a, hsa-mir-500b, hsa-mir-501, hsa-mir-5010, hsa-mir-502, hsa-mir-503,
hsa-mir-5047, hsa-mir-5088, hsa-mir-5089, hsa-mir-5090, hsa-mir-5091, hsa-mir-5094, hsa-mir-5187, hsa-mir-5189, hsa-mir-5193, hsa-mir-532, hsa-mir-542, hsa-mir-544b, hsa-mir-548a-3, hsa-mir-548ac, hsa-mir-548al, hsa-mir-548an, hsa-mir-548ar, hsa-mir-548as, hsa-mir-548at, hsa-mir-548aw, hsa-mir-548bb, hsa-mir-548d-1, hsa-mir-548e, hsa-mir-548j, hsa-mir-548k,
hsa-mir-548l, hsa-mir-548o-2, hsa-mir-548p, hsa-mir-548s, hsa-mir-548u, hsa-mir-550a-1, hsa-mir-550a-2, hsa-mir-553, hsa-mir-554, hsa-mir-555, hsa-mir-558, hsa-mir-5581, hsa-mir-5582, hsa-mir-5584, hsa-mir-5585, hsa-mir-5587, hsa-mir-5588, hsa-mir-559, hsa-mir-5590, hsa-mir-5591, hsa-mir-561, hsa-mir-562, hsa-mir-567, hsa-mir-5682, hsa-mir-5687,
hsa-mir-5688, hsa-mir-569, hsa-mir-5690, hsa-mir-5692b, hsa-mir-5695, hsa-mir-5697, hsa-mir-5702, hsa-mir-5706, hsa-mir-571, hsa-mir-578, hsa-mir-580, hsa-mir-581, hsa-mir-582, hsa-mir-583, hsa-mir-586, hsa-mir-588, hsa-mir-589, hsa-mir-590, hsa-mir-591, hsa-mir-593, hsa-mir-597, hsa-mir-6070, hsa-mir-6079, hsa-mir-608, hsa-mir-6084,
hsa-mir-609, hsa-mir-612, hsa-mir-6124, hsa-mir-6125, hsa-mir-613, hsa-mir-6133, hsa-mir-614, hsa-mir-616, hsa-mir-621, hsa-mir-623, hsa-mir-624, hsa-mir-625, hsa-mir-627, hsa-mir-628, hsa-mir-629, hsa-mir-630, hsa-mir-632, hsa-mir-635, hsa-mir-636, hsa-mir-637, hsa-mir-638, hsa-mir-640, hsa-mir-641, hsa-mir-643, hsa-mir-647,
hsa-mir-648, hsa-mir-6501, hsa-mir-6502, hsa-mir-6505, hsa-mir-6506, hsa-mir-6508, hsa-mir-6509, hsa-mir-6511a-1, hsa-mir-6511b-1, hsa-mir-6511b-2, hsa-mir-6512, hsa-mir-6513, hsa-mir-6514, hsa-mir-6515, hsa-mir-6516, hsa-mir-652, hsa-mir-658, hsa-mir-659, hsa-mir-660, hsa-mir-664a, hsa-mir-664b, hsa-mir-671, hsa-mir-6717, hsa-mir-6719, hsa-mir-6721,
hsa-mir-6726, hsa-mir-6727, hsa-mir-6728, hsa-mir-6729, hsa-mir-6731, hsa-mir-6732, hsa-mir-6733, hsa-mir-6734, hsa-mir-6735, hsa-mir-6736, hsa-mir-6737, hsa-mir-6738, hsa-mir-6739, hsa-mir-6741, hsa-mir-6742, hsa-mir-6743, hsa-mir-6746, hsa-mir-6747, hsa-mir-6748, hsa-mir-6749, hsa-mir-6750, hsa-mir-6751, hsa-mir-6752, hsa-mir-6754, hsa-mir-6755,
hsa-mir-6757, hsa-mir-6758, hsa-mir-6759, hsa-mir-676, hsa-mir-6761, hsa-mir-6762, hsa-mir-6764, hsa-mir-6766, hsa-mir-6767, hsa-mir-6768, hsa-mir-6769a, hsa-mir-6769b, hsa-mir-6770-1, hsa-mir-6770-3, hsa-mir-6771, hsa-mir-6774, hsa-mir-6775, hsa-mir-6776, hsa-mir-6778, hsa-mir-6780a, hsa-mir-6780b, hsa-mir-6781, hsa-mir-6783, hsa-mir-6785, hsa-mir-6786,
hsa-mir-6789, hsa-mir-6790, hsa-mir-6791, hsa-mir-6793, hsa-mir-6797, hsa-mir-6798, hsa-mir-6799, hsa-mir-6801, hsa-mir-6802, hsa-mir-6803, hsa-mir-6804, hsa-mir-6805, hsa-mir-6806, hsa-mir-6807, hsa-mir-6809, hsa-mir-6810, hsa-mir-6811, hsa-mir-6812, hsa-mir-6814, hsa-mir-6815, hsa-mir-6816, hsa-mir-6817, hsa-mir-6818, hsa-mir-6819, hsa-mir-6821,
hsa-mir-6822, hsa-mir-6823, hsa-mir-6824, hsa-mir-6825, hsa-mir-6826, hsa-mir-6827, hsa-mir-6829, hsa-mir-6830, hsa-mir-6831, hsa-mir-6832, hsa-mir-6833, hsa-mir-6834, hsa-mir-6835, hsa-mir-6836, hsa-mir-6837, hsa-mir-6838, hsa-mir-6839, hsa-mir-6840, hsa-mir-6842, hsa-mir-6843, hsa-mir-6844, hsa-mir-6846, hsa-mir-6847, hsa-mir-6848, hsa-mir-6849,
hsa-mir-6850, hsa-mir-6851, hsa-mir-6852, hsa-mir-6853, hsa-mir-6854, hsa-mir-6855, hsa-mir-6856, hsa-mir-6857, hsa-mir-6859-1, hsa-mir-6859-3, hsa-mir-6861, hsa-mir-6862-1, hsa-mir-6862-2, hsa-mir-6864, hsa-mir-6865, hsa-mir-6866, hsa-mir-6868, hsa-mir-6869, hsa-mir-6870, hsa-mir-6872, hsa-mir-6873, hsa-mir-6874, hsa-mir-6875, hsa-mir-6877, hsa-mir-6878,
hsa-mir-6879, hsa-mir-6883, hsa-mir-6884, hsa-mir-6885, hsa-mir-6886, hsa-mir-6888, hsa-mir-6889, hsa-mir-6890, hsa-mir-6891, hsa-mir-6892, hsa-mir-6893, hsa-mir-6894, hsa-mir-6895, hsa-mir-7-1, hsa-mir-7106, hsa-mir-7109, hsa-mir-711, hsa-mir-7110, hsa-mir-7111, hsa-mir-7113, hsa-mir-7114, hsa-mir-744, hsa-mir-761, hsa-mir-762, hsa-mir-765,
hsa-mir-766, hsa-mir-769, hsa-mir-7703, hsa-mir-7705, hsa-mir-7706, hsa-mir-7847, hsa-mir-7850, hsa-mir-7851, hsa-mir-7856, hsa-mir-7974, hsa-mir-7976, hsa-mir-8055, hsa-mir-8064, hsa-mir-8066, hsa-mir-8072, hsa-mir-8077, hsa-mir-8082, hsa-mir-8086, hsa-mir-877, hsa-mir-887, hsa-mir-921, hsa-mir-922, hsa-mir-92a-1, hsa-mir-92b, hsa-mir-93,
hsa-mir-933, hsa-mir-937, hsa-mir-939, hsa-mir-940, hsa-mir-941-1, hsa-mir-941-2, hsa-mir-941-3, hsa-mir-941-4, hsa-mir-941-5, hsa-mir-942, hsa-mir-943, hsa-mir-95, hsa-mir-98, hsa-mir-99a, hsa-mir-99b

Transcription factor: SP1 (Sp1 transcription factor)
